Organism: Homo sapiens
Source: Enrichr library Virus-Host PPI P-HIPSTer 2020
Set type: human proteins that interact, or are predicted to interact, with a virus or viral protein
Resource: http://phipster.org/

Genes (15):
- BAG3 (BAG cochaperone 3)
- BRCA1 (BRCA1 DNA repair associated)
- ESR1 (estrogen receptor 1)
- GRB2 (growth factor receptor bound protein 2)
- ITGA4 (integrin subunit alpha 4)
- SFN (stratifin)
- SRC (SRC proto-oncogene, non-receptor tyrosine kinase)
- STAT1 (signal transducer and activator of transcription 1)
- STAT3 (signal transducer and activator of transcription 3)
- YWHAB (tyrosine 3-monooxygenase/tryptophan 5-monooxygenase activation protein beta)
- YWHAE (tyrosine 3-monooxygenase/tryptophan 5-monooxygenase activation protein epsilon)
- YWHAG (tyrosine 3-monooxygenase/tryptophan 5-monooxygenase activation protein gamma)
- YWHAH (tyrosine 3-monooxygenase/tryptophan 5-monooxygenase activation protein eta)
- YWHAQ (tyrosine 3-monooxygenase/tryptophan 5-monooxygenase activation protein theta)
- YWHAZ (tyrosine 3-monooxygenase/tryptophan 5-monooxygenase activation protein zeta)

Gene list: Cercopithecine alphaherpesvirus 2 tegument protein UL21 (gene: UL21)
